DNA replication preinitiation complex
Aspergillus nidulans FGSC A4, Gene Ontology annotations

A protein-DNA complex assembled at eukaryotic DNA replication origins immediately prior to the initiation of DNA replication. The preinitiation complex is formed by the assembly of additional proteins onto an existing prereplicative complex. In budding yeast, the additional proteins might include Cdc45p, Sld2p, Sld3p, Dpb11p, DNA polymerases, and others; in fission yeast the GINS complex is present.

Identifier: GO:0031261
Synonyms: pre-IC
Parent terms: is a protein-DNA complex; is a nuclear protein-containing complex; part of nucleoplasm
Child terms with annotated genes: GINS complex (4); CMG complex (6)
Aspect: cellular component
Evidence codes: IBA biological aspect of ancestor; IEA electronic annotation

Genes annotated directly (3):
- sld2 (protein sld2): part of, IBA
- ANIA_01221 (uncharacterized protein): part of, IBA
- ANIA_00872 (DNA replication initiation factor CDC45): part of, IBA; IEA

Genes annotated directly: part of, IEA (7):
ANIA_06070, ANIA_07994, ANIA_10497, ANIA_00228, ANIA_02491, ANIA_05992, psf1

Further genes annotated to more specific terms (3):
- sld5 (putative GINS DNA replication complex subunit Sld5)
- psf3 (DNA replication protein PSF3)
- psf2 (DNA replication protein PSF2)
